Organism: Homo sapiens
Source: Harmonizome dataset HMDB Metabolites of Enzymes
Set type: metabolite
Association: protein-metabolite associations by manual literature curation
Measurement: association by literature curation

Genes (34):
- APOA1 (apolipoprotein A1)
- APOA4 (apolipoprotein A4)
- APOA5 (apolipoprotein A5)
- APOB (apolipoprotein B)
- APOC3 (apolipoprotein C3)
- APOE (apolipoprotein E)
- CD36 (CD36 molecule (CD36 blood group))
- CEL (carboxyl ester lipase)
- CES1 (carboxylesterase 1)
- CETP (cholesteryl ester transfer protein)
- CPT1A (carnitine palmitoyltransferase 1A)
- CPT1B (carnitine palmitoyltransferase 1B)
- CPT2 (carnitine palmitoyltransferase 2)
- DGAT1 (diacylglycerol O-acyltransferase 1)
- DGAT2 (diacylglycerol O-acyltransferase 2)
- LIPA (lipase A, lysosomal acid type)
- LIPC (lipase C, hepatic type)
- LIPE (lipase E, hormone sensitive type)
- LIPF (lipase F, gastric type)
- LIPG (lipase G, endothelial type)
- LPL (lipoprotein lipase)
- MGLL (monoglyceride lipase)
- MOGAT1 (monoacylglycerol O-acyltransferase 1)
- MOGAT2 (monoacylglycerol O-acyltransferase 2)
- MOGAT3 (monoacylglycerol O-acyltransferase 3)
- MTTP (microsomal triglyceride transfer protein)
- P4HB (prolyl 4-hydroxylase subunit beta)
- PLB1 (phospholipase B1)
- PNLIP (pancreatic lipase)
- PNLIPRP1 (pancreatic lipase related protein 1)
- PNLIPRP2 (pancreatic lipase related protein 2 (gene/pseudogene))
- PNPLA3 (patatin like domain 3, 1-acylglycerol-3-phosphate O-acyltransferase)
- PNPLA4 (patatin like domain 4, phospholipase and triacylglycerol lipase)
- SLC27A1 (solute carrier family 27 member 1)

Gene list: TG(14:0/24:1(15Z)/16:0)
Link: http://www.hmdb.ca/metabolites/HMDB42483
